# SP140 (SP140 nuclear body protein)

Organism: Homo sapiens
Source: ChEA3 tissue library, hematopoietic
Content: genes co-expressed with the factor in samples of this tissue

Co-expressed genes (300):
IFNG, LIM2, KIR3DP1, HMGN1P7, TRDJ2, GU182343.5, RP11-569D9.5, KIR2DS2, NCR3, RP11-48O20.5, NKG7, FCRL6, TNFRSF13B, AK5, ZBTB32, IKZF3, SLAMF7, HLA-DOB, KIR2DS3, MS4A1, SYNE2, NAPSB, TRBJ1-5, FCMR, TNFRSF18,
CUL4AP1, TRAJ12, DIPK1A, BIRC3, FCRLA, VOPP1, REM2, CARD11, TRDV3, SLAMF1, OR7E29P, LOC100421166, BLK, PSMD10P1, CCR7, GLIPR2, IGHV3-21, TRAF3IP3, CTSH, RP11-535N6.2, FCGR2B, ARHGAP24, TRAJ10, CD79A, TAP1,
KIR3DS1, TBC1D9, SNRPGP7, TRAF1, RALGPS2, PLEKHG7, RP11-15J10.1, IGKV3-11, IGLV2-5, CD27, SIT1, SYNGR2, RP11-395A23.1, OR7E37P, SPOCK2, RP1-172N19.1, CELSR1, ZNF831, TRAJ57, RP11-746M1.2, IGLV3-25, AC013264.1, TBX21, P2RY10, TRAJ59,
IGHG3, IGHG1, CD274, USP47, IGKV3-20, RAB11FIP5, IFIH1, RP11-815I9.3, IGKC, PGGHG, BTLA, IL10RA, ETS1, XXBAC-BPG246D15.9, CXCR5, ADTRP, RP11-330H6.5, IGHV3-33, TRAJ58, GS1-124K5.7, IGLV3-21, ISG20, IGLV2-23, RP11-341B24.3, IGLV1-62,
CYTH1, IGHV1-69-2, CCL22, PARM1, IGHGP, IDO1, CH17-60O17.7, IGLV7-46, MYL2, IGHV3-30, CDK2AP2, TNFRSF13C, IGHV1-67, IGHV3-74, IGHG4, DERL3, ZBED2, IGHG2, BMF, PNOC, IGKV3D-11, IGKV1D-33, IGLV3-16, IGLV1-44, IGKV1-6,
GGA2, HLA-H, AKTIP, IL4I1, IGHV1-17, ST6GAL1, RP11-295P22.2, HVCN1, CD3E, IGLV1-51, SRMS, IGLV2-28, SLC25A1P5, GBP1, THOC5, IGKV3-7, IGLV6-57, IGHV1OR15-2, IGLV2-8, IGKV1-16, IGKV1-5, IGLC6, CBX7, IGKV1-9, GZMA,
HLA-DQB1, RAB30, TRAJ56, IGLV3-19, IGKV1D-8, APOBEC3G, IGHV2-26, IGHV1-24, IGLV2-33, IGKV4-1, IGHV3OR15-7, HLA-C, IGHV3-25, IGKV1-27, IGHV3-63, AC096579.13, IGHV3OR16-8, IGHV3-49, IGKV2D-29, IGKV1-12, IGKV1OR2-108, IGLV1-40, IGHV4-59, IGHV3-48, IGHV1-69,
IGHV3-43, IGLV3-10, IGHV3-75, LSP1, IGHV1-46, IGKV2-30, IGKV3-15, IGKV3OR2-268, CD48, IGLV1-36, TLR9, IGHV2-5, RP5-905H7.10, IGHV4-39, IGLV5-45, CRNKL1, IGHV3-7, IGHV7-34-1, IGLV2-18, IGHV1-18, IGHV3-36, IGHV1OR15-9, IGLV4-69, IGHV3OR16-16, IGKV1-17,
HLA-DRB1, IGHV3-23, TRAJ1, IGKV2D-40, IGHV3-16, LTB, IGKV1OR22-1, IGHV3-47, IGHV3-11, IGHV3-15, CH17-224D4.1, IGKV2D-28, AC233755.2, TRAJ61, IGHV3-52, IGHV3-35, GPRC5D, IGHV4-34, IGLC7, AC010086.1, CDK14, IGKV3D-15, IGKV3D-20, SH3BP5, KB-288A10.19,
IGLV3-32, RP11-812E19.9, IGKV1D-17, IGHV3-42, AMPD1, IGHV1-2, IGLV5-48, WNT16, IGKV2-40, IGHV3OR16-13, IGHV3OR16-9, IGLV3-1, HLA-DPA1, HLA-E, SPTBN5, IGHV3-60, IGHV1OR16-1, IGHV3OR16-15, IGKV1D-42, AIM2, IGKV1-8, FCER2, IGKV2OR2-1, AC009286.1, IGLV2-34,
IGHV3-6, IGLV1-50, MMP12, CYB561A3, IGLV3-6, ERBIN, KLRC4-KLRK1, IGHV3-20, SNRPGP1, IGHV3OR16-12, IGKV1D-37, NUAK2, AC233755.1, IGKV1OR-2, IGLV3-12, IGHV3-62, ACP5, IGKV2OR22-4, IGKV1D-16, AC136616.2, IGHV1OR15-6, IGKV1D-43, IGKV1-39, IGLVI-56, IGLV8-61,
IGHV5-51, IGKV1OR9-1, CD40, IGKV2D-18, CD83, IGHV2-70, CH17-212P11.4, IGKV2OR2-8, IGKV2OR2-2, TNFRSF17, IGLV1-41, IGHV7-27, IGLCOR22-1, IGLC2, IGHV6-1, RAPGEF1, IGLV3-29, IGHV3-53, IGLVI-63, RP11-812E19.14, IGKV1D-32, KLHL14, IGHV4-61, IGHA2, AC141272.1
